# ICD10:Q770

Organism: Homo sapiens
Source: DISEASES (Jensen lab), knowledge channel; confidence from 1 to 5

Genes annotated directly (3):
- SLC26A2 (solute carrier family 26 member 2): confidence 5, MedlinePlus
- COL2A1 (collagen type II alpha 1 chain): confidence 5, MedlinePlus
- TRIP11 (thyroid hormone receptor interactor 11): confidence 5, MedlinePlus
